Gene list: PMC4580722 F2
Species: Homo sapiens
Database: Enrichr library PFOCR Pathways 2023
Study: PMC4580722
Set type: genes read from a pathway figure of a published paper
Resource: https://pfocr.wikipathways.org/

Genes (18):
AMBRA1, ATG101, ATG13, ATG14, BAD, BNIP3, DEPTOR, IPMK, IRS2, MAP4K3, MTOR, PDK1, PTEN, RS1, TFEB, TSC2, ULK1, UVRAG
